Organism: Homo sapiens
Source: Enrichr library Rummagene kinases
Set type: gene sets mined from supplementary tables of open-access papers
Resource: https://rummagene.com/

Genes (448):
AARSD1, AATF, ABCD3, ACTB, ACTBL2, ACTC1, ACTG1, AHNAK, AKAP13, ALB, ALYREF, ANAPC1, ANAPC16, ANAPC7, ARHGEF2, ASH2L, ATAD3A, ATAD3B, ATAD3C, ATP5F1A, ATP5F1B, ATP5F1C, ATXN2L, BAG2, BAG3,
BAG6, BANF1, BCLAF1, BDP1, C1QBP, C1QTNF3, CAD, CALCOCO1, CALM1, CALU, CAMK2D, CAMK2G, CAMSAP1, CAPN2, CAPRIN1, CAPZA1, CAPZB, CASC3, CAT, CBX3, CCAR2, CCDC137, CCT5, CDC16, CDC27,
CDK5RAP2, CEP170, CEP20, CEP350, CETN2, CETN3, CFL1, CHCHD3, CHTOP, CKAP4, CLINT1, CLTC, CNOT12, COL1A1, CPS1, CPSF1, CPSF2, CPSF3, CPSF4, CSNK1A1, CTTN, CTTNBP2NL, DCAF7, DDX1, DDX17,
DDX21, DDX3X, DDX41, DDX5, DHX15, DHX36, DHX9, DPYSL2, DPYSL3, DPYSL4, DROSHA, DSP, DYNLL1, DYRK1A, EEF1A1, EEF1A1P5, EFTUD2, EIF3A, EIF3B, EIF3C, EIF3CL, EIF3D, EIF3E, EIF3G, EIF3H,
EIF3I, EIF3K, EIF3L, EIF4A1, EIF4A3, ELAVL1, EMD, EPPK1, ERH, EWSR1, FAM117B, FAM120A, FAM53C, FARSA, FBL, FERMT2, FIP1L1, FLNA, FMR1, FUS, FXR1, FXR2, GANAB, GAPDH, GLCCI1,
GNL3, GPS2, GRSF1, H1-0, H1-1, H1-2, H1-4, H1-5, H2AC12, H2BC13, H2BC5, HDAC3, HERC2, HNRNPA1, HNRNPA1L2, HNRNPA1L3, HNRNPA2B1, HNRNPA3, HNRNPC, HNRNPCL1, HNRNPCL2, HNRNPCL4, HNRNPD, HNRNPDL, HNRNPF,
HNRNPH1, HNRNPH2, HNRNPK, HNRNPL, HNRNPM, HNRNPR, HNRNPU, HNRNPUL1, HNRNPUL2, HP1BP3, HSP90AB1, HSP90AB3P, HSPA1A, HSPA5, HSPA8, HSPA9, HSPB1, HSPB8, HSPD1, HTRA1, HUWE1, ICE1, IGF2BP1, IGF2BP3, ILF2,
ILF3, IMMT, IMPDH2, INA, INTS5, JUP, KANK2, KCMF1, KDM6A, KHDRBS1, KIAA1217, KIF1C, KIF24, KIF7, KMT2D, KNSTRN, LARP1, LDHA, LDHB, LMNA, LMO7, LRBA, LUZP1, MAGED2, MAP1A,
MAP1B, MAP7, MAP7D1, MATR3, MCM4, MCM6, MCM7, MPHOSPH8, MRM1, MRPS26, MYH10, MYH9, MYL12A, MYL12B, MYL9, MYO1C, NCOA6, NCOR1, NES, NOL10, NONO, NOTCH2, NPM1, NSUN2, NUCLEOLIN,
NUFIP2, NUP214, OTUD4, PABPC1, PABPC3, PABPC4, PALM2AKAP2, PAXIP1, PCBP1, PCBP2, PCM1, PCMT1, PCNT, PDE3A, PDLIM5, PGAM5, PHF6, PHGDH, PIGT, PKM, PKP4, PLEC, PML, PNMA2, PNN,
POLDIP3, PPHLN1, PPL, PPP1CA, PPP1CB, PRC1, PRDX1, PRKDC, PRMT1, PRPF19, PRRC2A, PRRC2B, PTBP1, PTGES3L-AARSD1, PYCR3, RACK1, RAD18, RALY, RAN, RBBP5, RBM10, RBM14, RBM14-RBM4, RBM6, RBMX,
RCN1, RCN2, REPIN1, RIF1, RNF169, RNPS1, RPL10A, RPL11, RPL12, RPL13, RPL13A, RPL14, RPL15, RPL17, RPL18, RPL18A, RPL19, RPL21, RPL22, RPL23, RPL23A, RPL24, RPL26, RPL26L1, RPL27,
RPL27A, RPL28, RPL29, RPL3, RPL30, RPL31, RPL32, RPL34, RPL35A, RPL36, RPL36A, RPL37A, RPL37AP8, RPL38, RPL4, RPL5, RPL6, RPL7, RPL7A, RPL8, RPL9, RPLP0, RPLP0P6, RPLP1, RPLP2,
RPS11, RPS12, RPS13, RPS14, RPS15, RPS15A, RPS16, RPS17, RPS18, RPS19, RPS2, RPS20, RPS23, RPS24, RPS25, RPS26, RPS26P11, RPS27, RPS27A, RPS27L, RPS29, RPS3, RPS3A, RPS4X, RPS5,
RPS6, RPS7, RPS8, RPS9, RRBP1, RTCB, RUVBL2, S100A10, SACK1G, SACK1H, SAFB2, SAP18, SCRIB, SDF4, SEC13, SEC16A, SEC31A, SETD5, SF3B1, SFPQ, SHKBP1, SLC16A1, SLC25A10, SLC25A13, SLC25A3,
SLC25A5, SLC3A2, SLK, SNRNP200, SNRPD3, SNRPE, SON, SPAG5, SPEN, SQSTM1, SRRM2, SRSF10, SRSF3, SRSF7, SUGP2, SYNCRIP, SYNM, TAF15, TASOR, TBC1D2, TBL1X, TBL1XR1, TBL1Y, TCOF1, TCP1,
TECR, TFG, THRAP3, TNS3, TONSL, TOP1, TOP2A, TPM1, TPM4, TRA2B, TRAF7, TRIM21, TRIM27, TRIP12, TROAP, TTC28, TTK, TUBA1A, TUBA1C, TUBA4A, TUBB, TUBB4A, TUBB4B, TUBB6, TUFM,
TUSC1, UBAP2, UBAP2L, USP9X, VIM, WAPL, WDR33, WDR47, WDR5, WTAP, XRCC5, XRCC6, YBX1, YBX3, YLPM1, YWHAE, YWHAG, YWHAQ, YWHAZ, ZBTB1, ZCCHC9, ZNF503, ZNF512

Set: PMC6461666-41598 2019 42445 MOESM2 ESM.xlsx-HTE DYRK1A AbC2 IgG-Gene Symbol DYRK1A
Study: PMC6461666
